GO term: inositol-1,3,4-trisphosphate 6-kinase activity
Species: Danio rerio
Database: Gene Ontology annotations
Description: Catalysis of the reaction: 1D-myo-inositol 1,3,4-trisphosphate + ATP = 1D-myo-inositol 1,3,4,6-tetrakisphosphate + ADP + H+.
Identifier: GO:0052725
Synonyms: inositol 1,3,4-trisphosphate 6-kinase activity
Parent terms: is a inositol trisphosphate kinase activity
Aspect: molecular function
Evidence codes: IBA biological aspect of ancestor; IEA electronic annotation; ISS sequence or structural similarity

Genes annotated directly (2):
- itpk1a (inositol-tetrakisphosphate 1-kinase a): enables, IEA; ISS; IBA
- itpk1b (inositol-tetrakisphosphate 1-kinase b): enables, IEA; IBA
